# protein modification process

Organism: Candidozyma auris
Source: Gene Ontology annotations
Aspect: biological process
Evidence codes: IEA electronic annotation

The covalent alteration of one or more amino acids occurring in proteins, peptides and nascent polypeptides (co-translational, post-translational modifications). Includes the modification of charged tRNAs that are destined to occur in a protein (pre-translation modification).

Genes annotated directly: acts upstream of or within, IEA (6):
- B9J08_000622
- B9J08_001359
- B9J08_001654
- B9J08_002390
- B9J08_004802
- B9J08_005238

Further genes annotated to more specific terms (270):
B9J08_000028, B9J08_000100, B9J08_000103, B9J08_000108, B9J08_000171, B9J08_000285, B9J08_000288, B9J08_000290, B9J08_000291, B9J08_000307, B9J08_000340, B9J08_000393, B9J08_000432, B9J08_000458, B9J08_000495, B9J08_000508, B9J08_000524, B9J08_000542, B9J08_000549, B9J08_000552, B9J08_000596, B9J08_000598, B9J08_000648, B9J08_000729, B9J08_000735,
B9J08_000741, B9J08_000753, B9J08_000822, B9J08_000857, B9J08_000881, B9J08_001034, B9J08_001131, B9J08_001301, B9J08_001328, B9J08_001348, B9J08_001493, B9J08_001580, B9J08_001611, B9J08_001619, B9J08_001726, B9J08_001824, B9J08_001868, B9J08_001911, B9J08_001914, B9J08_001994, B9J08_002038, B9J08_002053, B9J08_002060, B9J08_002099, B9J08_002142,
B9J08_002155, B9J08_002184, B9J08_002271, B9J08_002409, B9J08_002445, B9J08_002487, B9J08_002496, B9J08_002497, B9J08_002544, B9J08_002611, B9J08_002634, B9J08_002792, B9J08_002829, B9J08_002848, B9J08_002868, B9J08_002896, B9J08_002940, B9J08_002945, B9J08_002977, B9J08_002993, B9J08_003116, B9J08_003132, B9J08_003281, B9J08_003296, B9J08_003312,
B9J08_003319, B9J08_003340, B9J08_003355, B9J08_003356, B9J08_003376, B9J08_003424, B9J08_003441, B9J08_003504, B9J08_003574, B9J08_003594, B9J08_003604, B9J08_003650, B9J08_003726, B9J08_003732, B9J08_003735, B9J08_003736, B9J08_003792, B9J08_003800, B9J08_003807, B9J08_003822, B9J08_003865, B9J08_003920, B9J08_003946, B9J08_004028, B9J08_004029,
B9J08_004115, B9J08_004116, B9J08_004142, B9J08_004189, B9J08_004336, B9J08_004340, B9J08_004363, B9J08_004369, B9J08_004406, B9J08_004522, B9J08_004558, B9J08_004639, B9J08_004652, B9J08_004675, B9J08_004785, B9J08_004923, B9J08_004977, B9J08_005003, B9J08_005073, B9J08_005216, B9J08_005249, B9J08_005280, B9J08_005281, B9J08_005330, B9J08_005331,
B9J08_005343, B9J08_005363, B9J08_005381, B9J08_005396, B9J08_005412, B9J08_005422, B9J08_005433, B9J08_005455, B9J08_005506, B9J08_005531, B9J08_005567, CJI97_000024, CJI97_000035, CJI97_000105, CJI97_000108, CJI97_000143, CJI97_000173, CJI97_000286, CJI97_000289, CJI97_000291, CJI97_000292, CJI97_000307, CJI97_000340, CJI97_000432, CJI97_000458,
CJI97_000509, CJI97_000517, CJI97_000526, CJI97_000544, CJI97_000551, CJI97_000554, CJI97_000598, CJI97_000730, CJI97_000736, CJI97_000742, CJI97_000754, CJI97_000840, CJI97_000875, CJI97_000899, CJI97_001003, CJI97_001054, CJI97_001111, CJI97_001200, CJI97_001256, CJI97_001475, CJI97_001548, CJI97_001691, CJI97_001699, CJI97_001766, CJI97_001821,
CJI97_001989, CJI97_002030, CJI97_002040, CJI97_002041, CJI97_002089, CJI97_002185, CJI97_002244, CJI97_002251, CJI97_002387, CJI97_002485, CJI97_002529, CJI97_002572, CJI97_002636, CJI97_002665, CJI97_002687, CJI97_002734, CJI97_002843, CJI97_002847, CJI97_002884, CJI97_002904, CJI97_002905, CJI97_002952, CJI97_002964, CJI97_002970, CJI97_002991,
CJI97_002999, CJI97_003013, CJI97_003018, CJI97_003048, CJI97_003064, CJI97_003188, CJI97_003204, CJI97_003215, CJI97_003249, CJI97_003356, CJI97_003430, CJI97_003431, CJI97_003451, CJI97_003499, CJI97_003515, CJI97_003527, CJI97_003598, CJI97_003647, CJI97_003677, CJI97_003691, CJI97_003800, CJI97_003806, CJI97_003809, CJI97_003810, CJI97_003864,
CJI97_003895, CJI97_003902, CJI97_003994, CJI97_003995, CJI97_003996, CJI97_004101, CJI97_004179, CJI97_004205, CJI97_004399, CJI97_004403, CJI97_004432, CJI97_004667, CJI97_004777, CJI97_004800, CJI97_004813, CJI97_004863, CJI97_004894, CJI97_004930, CJI97_004971, CJI97_005007, CJI97_005060, CJI97_005086, CJI97_005096, CJI97_005158, CJI97_005298,
CJI97_005331, CJI97_005364, CJI97_005413, CJI97_005414, CJI97_005446, CJI97_005464, CJI97_005479, CJI97_005495, CJI97_005505, CJI97_005516, CJI97_005612, CJI97_005617, CJI97_005632, CJI97_005640, CJI97_005641, ELM1, MKC1, RAD53, TPK1, TPK2

Identifier: GO:0036211
Synonyms: cellular protein modification process; process resulting in protein modification; protein modification
Parent terms: is a protein metabolic process; is a macromolecule modification
Child terms with annotated genes: protein phosphorylation (194); protein dephosphorylation (23); protein lipidation (1); protein deglycosylation (2); protein alkylation (6); protein dealkylation (1); protein arginylation (1); protein histidyl modification to diphthamide (3); peptidyl-arginine modification (1); peptidyl-methionine modification (1); peptidyl-proline modification (10); metal incorporation into metallo-sulfur cluster (1); protein prenylation (4); N-terminal protein amino acid modification (3); protein deacylation (1); protein acylation (2); post-translational protein modification (23)
